microRNA set: Il15ra
Species: Mus musculus
Database: miEAA, miRTarBase mature

microRNAs (17):
mmu-miR-466m-3p mmu-miR-5098 mmu-miR-3473d mmu-miR-674-5p mmu-miR-362-3p mmu-miR-466o-3p mmu-miR-466d-3p mmu-miR-466e-3p mmu-miR-466b-3p mmu-miR-467g mmu-miR-466i-3p mmu-miR-466c-3p mmu-miR-1b-5p mmu-miR-297b-3p mmu-miR-466p-3p mmu-miR-329-3p mmu-miR-466a-3p
